Organism: Mus musculus
Source: MSigDB 2026.2.Mm, Mammalian Phenotype Ontology

Members (13):
Cdc14a Elmod3 Myo6 Myo7a Pcdh15 Pou4f3 Ptprq Rdx Slc26a4 Slc7a14 Synj2 Triobp Wfs1

Set: MP_FUSED_INNER_HAIR_CELL_STEREOCILIA
coalescence of the nonmotile, actin-filled specialized microvilli (stereocilia) normally arrayed on cochlear inner hair cells, often resulting in giant stereocilia
Exact source: MP:0004533
